TSPAN3 (Homo sapiens): relations recorded in MSigDB transcription factor motif sets

TSPAN3 has its expression controlled by GTF2A1; GTF2A2.